microRNA set: DHODH
Species: Homo sapiens
Database: miEAA, miRTarBase mature

microRNAs (116):
hsa-miR-106a-5p, hsa-miR-106b-5p, hsa-miR-1200, hsa-miR-1247-3p, hsa-miR-1271-3p, hsa-miR-1273h-5p, hsa-miR-142-5p, hsa-miR-149-3p, hsa-miR-17-5p, hsa-miR-1827, hsa-miR-1910-3p, hsa-miR-1910-5p, hsa-miR-1976, hsa-miR-204-5p, hsa-miR-20a-5p, hsa-miR-20b-5p, hsa-miR-211-5p, hsa-miR-2114-5p, hsa-miR-219a-2-3p, hsa-miR-219b-3p, hsa-miR-26b-5p, hsa-miR-298, hsa-miR-302f, hsa-miR-3074-5p, hsa-miR-30b-3p,
hsa-miR-30c-1-3p, hsa-miR-30c-2-3p, hsa-miR-3124-3p, hsa-miR-3127-3p, hsa-miR-3140-5p, hsa-miR-33b-3p, hsa-miR-3613-3p, hsa-miR-3689a-3p, hsa-miR-3689b-3p, hsa-miR-3689c, hsa-miR-371a-5p, hsa-miR-371b-5p, hsa-miR-372-5p, hsa-miR-373-5p, hsa-miR-377-5p, hsa-miR-378a-5p, hsa-miR-3929, hsa-miR-4257, hsa-miR-4455, hsa-miR-4478, hsa-miR-4524a-3p, hsa-miR-455-3p, hsa-miR-4649-3p, hsa-miR-4680-3p, hsa-miR-4719,
hsa-miR-4722-3p, hsa-miR-4722-5p, hsa-miR-4728-5p, hsa-miR-4740-3p, hsa-miR-4755-5p, hsa-miR-4768-3p, hsa-miR-485-5p, hsa-miR-5006-3p, hsa-miR-5088-3p, hsa-miR-5089-5p, hsa-miR-515-3p, hsa-miR-519d-3p, hsa-miR-519e-3p, hsa-miR-526b-3p, hsa-miR-548at-5p, hsa-miR-548az-5p, hsa-miR-548n, hsa-miR-548t-5p, hsa-miR-550a-3-5p, hsa-miR-550a-5p, hsa-miR-5588-3p, hsa-miR-5589-5p, hsa-miR-5590-3p, hsa-miR-561-3p, hsa-miR-5690,
hsa-miR-5692a, hsa-miR-5694, hsa-miR-6086, hsa-miR-609, hsa-miR-615-3p, hsa-miR-616-5p, hsa-miR-619-5p, hsa-miR-623, hsa-miR-648, hsa-miR-6506-5p, hsa-miR-6511a-5p, hsa-miR-665, hsa-miR-6727-3p, hsa-miR-6734-3p, hsa-miR-6746-5p, hsa-miR-6747-3p, hsa-miR-6756-3p, hsa-miR-6771-5p, hsa-miR-6772-5p, hsa-miR-6776-5p, hsa-miR-6778-3p, hsa-miR-6779-5p, hsa-miR-6780a-5p, hsa-miR-6785-5p, hsa-miR-6788-5p,
hsa-miR-6799-5p, hsa-miR-6808-5p, hsa-miR-6832-3p, hsa-miR-6838-3p, hsa-miR-6883-5p, hsa-miR-6884-5p, hsa-miR-6893-5p, hsa-miR-7106-5p, hsa-miR-7152-5p, hsa-miR-7160-5p, hsa-miR-7977, hsa-miR-8485, hsa-miR-887-5p, hsa-miR-890, hsa-miR-93-5p, hsa-miR-940
